Organism: Pseudomonas aeruginosa PAO1
Source: Gene Ontology annotations
Aspect: molecular function
Evidence codes: IBA biological aspect of ancestor; IEA electronic annotation

Genes annotated directly (2):
- dgt (deoxyguanosinetriphosphate triphosphohydrolase): enables, IEA; IBA
- PA3043 (deoxyguanosinetriphosphate triphosphohydrolase): enables, IBA

GO term: dGTPase activity
Catalysis of the reaction: dGTP + H2O = 2'-deoxyguanosine + 2 H+ + triphosphate.
Identifier: GO:0008832
Synonyms: deoxyguanosinetriphosphate triphosphohydrolase activity
Parent terms: is a triphosphoric monoester hydrolase activity
